infantile onset multisystem autoimmune disease 3
Xenopus tropicalis, Alliance of Genome Resources disease annotations

An infantile onset multisystem autoimmune disease characterized by the onset of various systemic autoimmune manifestations in the first months or years of life that has material basis in homozygous mutation in the CBLB gene on chromosome 3q13.

Identifier: DOID:0061162
Synonyms: ADMIO3; CBLB deficiency
Parent terms: is a autosomal recessive disease; is a infantile onset multisystem autoimmune disease
Evidence codes: IEA electronic annotation

Associated genes (1):
- cblb (Cbl proto-oncogene B, E3 ubiquitin protein ligase): implicated via orthology, IEA based on CBLB (Hsa)
